# T cell - Lymph Node

Organism: Homo sapiens
Source: Enrichr library HuBMAP ASCTplusB augmented 2022
Set type: marker genes of a cell type
Resource: https://hubmapconsortium.github.io/ccf-asct-reporter/

Genes (104):
TRAV19, SCML4, SIRPG, TRAV8-2, THEMIS, CD3G, IL7R, TRBV7-9, CD8A, GIMAP2, TXK, SKAP1, TRAV16, CD6, TRAV5, TRAF3IP3, TRBV7-2, TRBV19, TRAV21, TRBV2, TRBC2, CD28, TRAV12-1, TRAV8-1, TRAV29DV5,
UBASH3A, CD4, GPR171, TRBV9, LAT, CTLA4, C3AR1, CD2, SLA2, PSTPIP1, FASLG, TRBV5-4, PRF1, TRAV12-2, ARHGAP15, TESPA1, SAMSN1, TRAV1-2, TRAV4, TRBV3-1, TRBV7-3, GZMA, SELL, CD3E, LCP2,
TRAV12-3, TRAV8-4, TRBV20-1, TRAV8-6, BIN2, TRAV8-3, HCST, PSMB9, CAMK4, PYHIN1, IPCEF1, TRBV6-5, TRAV38-2DV8, TRAV13-2, SELPLG, ITK, ICAM2, STAT4, TRAV27, RHOH, OASL, GZMK, TRAV13-1, TRAV26-1, SH2D1A,
MEI1, CD96, CD5, TIGIT, TRBC1, TRAV17, IL2RB, TRAC, CD69, CD3D, PTPN7, SRGN, KLRG1, TRBV6-6, TRAV9-2, CD27, TRAT1, FYB1, LY9, TRBV27, ICOS, CLEC2D, PTPN22, TRBV5-1, TRBV6-2,
CD247, LCK, CD226, GMFG
